Gene list: buthionine
Species: Homo sapiens
Database: Harmonizome dataset GeneRIF Biological Term Annotations
Set type: biological term
Association: gene-biological term associations from literature-supported statements describing functions of genes
Measurement: association by literature curation

Genes (10):
AIFM1 BCL3 IGF1 MAPK1 MAPK3 MAPK8 NFKB1 NOS2 SOD2 TGFB1
